Organism: Macaca mulatta
Source: Gene Ontology annotations
Aspect: molecular function
Further genes annotated only to more specific terms: 1397
Evidence codes: IBA biological aspect of ancestor; IEA electronic annotation; ISS sequence or structural similarity

Genes annotated directly (6):
- HMGB2 (high mobility group box 2): enables, IEA; ISS
- MSH2 (mutS homolog 2): contributes to, IBA; IEA
- PCID2 (PCI domain containing 2): enables, IEA; IBA
- RAD51AP1 (RAD51 associated protein 1): enables, IEA; IBA
- MSH6 (mutS homolog 6): contributes to, IBA; IEA
- XRCC6 (X-ray repair cross complementing 6): enables, IEA | contributes to, IBA

Genes annotated directly: enables, IEA (58):
- A0A1D5Q2R6
- APTX (aprataxin)
- ARID4A (AT-rich interaction domain 4A)
- BRCA2 (BRCA2 DNA repair associated)
- CGGBP1 (CGG triplet repeat binding protein 1)
- CRY1 (cryptochrome circadian regulator 1)
- DDX11 (DEAD/H-box helicase 11)
- DDX60 (DExD/H-box helicase 60)
- DHX35 (DEAH-box helicase 35)
- DHX9 (DExH-box helicase 9)
- FBH1 (F-box DNA helicase 1)
- HNRNPU (heterogeneous nuclear ribonucleoprotein U)
- IFIT5 (interferon induced protein with tetratricopeptide repeats 5)
- JUN (Jun proto-oncogene, AP-1 transcription factor subunit)
- JUNB (JunB proto-oncogene, AP-1 transcription factor subunit)
- JUND (JunD proto-oncogene, AP-1 transcription factor subunit)
- KLF5 (KLF transcription factor 5)
- KLF7 (KLF transcription factor 7)
- KLF8 (KLF transcription factor 8)
- LMNB1 (lamin B1)
- LSM14A (LSM14A mRNA processing body assembly factor)
- MCM10 (minichromosome maintenance 10 replication initiation factor)
- MEN1 (menin 1)
- MND1 (meiotic nuclear divisions 1)
- MTERF1 (mitochondrial transcription termination factor 1)
- NEIL3 (nei like DNA glycosylase 3)
- NKX2-8 (NK2 homeobox 8)
- NLRP1 (NLR family pyrin domain containing 1)
- NR4A1 (nuclear receptor subfamily 4 group A member 1)
- NTHL1 (nth like DNA glycosylase 1)
- NUCKS1 (nuclear casein kinase and cyclin dependent kinase substrate 1)
- PAX4 (paired box 4)
- POLG2 (DNA polymerase gamma 2, accessory subunit)
- POLR3F (RNA polymerase III subunit F)
- PQBP1 (polyglutamine binding protein 1)
- PRKDC (protein kinase, DNA-activated, catalytic subunit)
- PURB (purine rich element binding protein B)
- REXO4 (REX4 homolog, 3'-5' exonuclease)
- RXRA (retinoid X receptor alpha)
- SARM1 (sterile alpha and TIR motif containing 1)
- SMAD2 (SMAD family member 2)
- SMAD3 (SMAD family member 3)
- SP1 (Sp1 transcription factor)
- SP3 (Sp3 transcription factor)
- SPRTN (SprT-like N-terminal domain)
- STAT1 (signal transducer and activator of transcription 1)
- SUB1 (SUB1 regulator of transcription)
- TARDBP (TAR DNA binding protein)
- TDG (thymine DNA glycosylase)
- TEF (TEF transcription factor, PAR bZIP family member)
- TOP1 (DNA topoisomerase I)
- WDR48 (WD repeat domain 48)
- ZMPSTE24 (zinc metallopeptidase STE24)
- ZMYND11 (zinc finger MYND-type containing 11)
- ZNF445 (zinc finger protein 445)
- ZNF454 (zinc finger protein 454)
- ZNF502 (zinc finger protein 502)
- ZSCAN31 (zinc finger and SCAN domain containing 31)

Genes annotated directly: enables, IBA; IEA (12):
AIM2 CGAS H1-0 IFI16 KIN RAD51 RAD51B SETMAR SYCP1 TDP1 WHR1 ZCCHC3

Genes annotated directly: enables, IBA (14):
H1-10 H1-1 H1-5 H1-7 PYHIN1 H1-2 CAMTA1 CAMTA2 PSMC3IP H1-8 H1-6 SMC3 H1-4 H1-3

Genes annotated directly: contributes to, IBA (4):
- F6YRS3
- MSH4 (mutS homolog 4)
- MSH5 (mutS homolog 5)
- XRCC5 (X-ray repair cross complementing 5)

GO term: double-stranded DNA binding
Binding to double-stranded DNA.
Identifier: GO:0003690
Synonyms: dsDNA binding
Parent terms: is a DNA binding
Child terms with annotated genes: double-stranded telomeric DNA binding (9); left-handed Z-DNA binding (1); double-stranded methylated DNA binding (5); mismatched DNA binding (13); hemi-methylated DNA-binding (4); supercoiled DNA binding (4); DNA-DNA tethering activity (5); sequence-specific double-stranded DNA binding (1415)
